positive regulation of miRNA catabolic process
Rattus norvegicus, Gene Ontology annotations

Any process that activates or increases the frequency, rate or extent of miRNA catabolic process.

Identifier: GO:2000627
Synonyms: positive regulation of microRNA catabolic process
Parent terms: is a positive regulation of catabolic process; is a regulation of miRNA catabolic process; is a positive regulation of miRNA metabolic process
Regulates: positively regulates miRNA catabolic process
Aspect: biological process
Evidence codes: IEA electronic annotation; ISO sequence orthology

Genes annotated directly (5):
- Pvt1 (Pvt1 oncogene): involved in, ISO
- Lin28b (lin-28 RNA binding posttranscriptional regulator B): involved in, ISO
- Pnpt1 (polyribonucleotide nucleotidyltransferase 1): involved in, IEA; ISO
- Zswim8 (zinc finger, SWIM-type containing 8): involved in, IEA; ISO
- Zc3h12a (zinc finger CCCH type containing 12A): involved in, IEA; ISO
